# mitotic cytokinesis checkpoint signaling

Organism: Homo sapiens
Source: Gene Ontology annotations
Aspect: biological process
Evidence codes: IBA biological aspect of ancestor; IMP mutant phenotype; ISS sequence or structural similarity

A signaling process that contributes to a mitotic cell cycle checkpoint that detects a defect in cytokinesis and prevents further rounds of nuclear division until cytokinesis is completed.

Genes annotated directly (4):
- AURKB (aurora kinase B): involved in, ISS
- CHMP4C (charged multivesicular body protein 4C): involved in, IMP PMID:22422861; IMP PMID:24814515
- VPS4A (vacuolar protein sorting 4 homolog A): involved in, IMP PMID:24814515
- ZFYVE19 (zinc finger FYVE-type containing 19): involved in, IMP PMID:24814515; IBA

Identifier: GO:0044878
Synonyms: mitotic cytokinesis checkpoint; signal transduction involved in mitotic cytokinesis checkpoint; signaling pathway involved in mitotic cytokinesis checkpoint; signalling cascade involved in mitotic cytokinesis checkpoint
Parent terms: is a mitotic cell cycle checkpoint signaling; is a negative regulation of G2/M transition of mitotic cell cycle
